GO term: intron homing
Species: Schizosaccharomyces pombe
Database: Gene Ontology annotations
Description: Lateral transfer of an intron to a homologous allele that lacks the intron, mediated by a site-specific endonuclease encoded within the mobile intron.
Identifier: GO:0006314
Parent terms: is a DNA recombination
Child terms with annotated genes: homing of group II introns (1)
Aspect: biological process
Evidence codes: ISM sequence model

Genes annotated directly (2):
- cox1-I2b (LAGLIDADG endonuclease domain-containing protein): involved in, ISM
- cox1-I1b (LAGLIDADG endonuclease domain-containing protein): involved in, ISM

Further genes annotated to more specific terms (1):
cob1-I1
